Organism: Saccharomyces cerevisiae S288C
Source: Gene Ontology annotations
Aspect: biological process
Evidence codes: IEA electronic annotation; IGI genetic interaction

Genes annotated directly (3):
- TCB1 (tricalbin): involved in, IGI with TCB3 PMID:41948883; IEA
- TCB2 (tricalbin): involved in, IGI with TCB3 PMID:41948883; IEA
- TCB3 (Tcb3p): involved in, IGI with TCB2 PMID:41948883; IGI with TCB1 PMID:41948883

Further genes annotated to more specific terms (11):
- ERD2 (Erd2p)
- EPS1 (protein disulfide isomerase EPS1)
- YOS9 (Yos9p)
- ERD1 (Erd1p)
- ERP4 (Erp4p)
- ERP2 (Erp2p)
- BST1 (Bst1p)
- EMP24 (Emp24p)
- ERP3 (Erp3p)
- RER1 (protein retrieval receptor)
- ERP1 (Erp1p)

GO term: maintenance of protein localization in endoplasmic reticulum
Any process in which a protein is maintained in the endoplasmic reticulum and prevented from moving elsewhere. These include sequestration within the endoplasmic reticulum, protein stabilization to prevent transport elsewhere and the active retrieval of proteins that escape the endoplasmic reticulum.
Identifier: GO:0035437
Synonyms: maintenance of protein localisation in endoplasmic reticulum; maintenance of protein localization in ER; maintenance of protein location in endoplasmic reticulum; maintenance of protein location in ER; protein-endoplasmic reticulum retention; protein-ER retention
Parent terms: is a maintenance of protein localization in organelle; part of protein localization to endoplasmic reticulum
Child terms with annotated genes: protein retention in ER lumen (11)
